# AP-3 adaptor complex

Organism: Bos taurus
Source: Gene Ontology annotations
Aspect: cellular component
Evidence codes: IBA biological aspect of ancestor; IEA electronic annotation

A heterotetrameric AP-type membrane coat adaptor complex that consists of beta3, delta, mu3 and sigma3 subunits and is found associated with endosomal membranes. AP-3 does not appear to associate with clathrin in all organisms. In at least humans, the AP-3 complex can be heterogeneric due to the existence of multiple subunit isoforms encoded by different genes (beta3A and beta3B, mu3A and mu3B, and sigma3A and sigma3B).

Genes annotated directly (6):
- AP3D1 (adaptor related protein complex 3 subunit delta 1): part of, IEA; IBA
- AP3M1 (adaptor related protein complex 3 subunit mu 1): part of, IBA
- AP3M2 (adaptor related protein complex 3 subunit mu 2): part of, IBA
- VPS11 (VPS11 core subunit of CORVET and HOPS complexes): colocalizes with, IEA
- VPS33A (VPS33A core subunit of CORVET and HOPS complexes): colocalizes with, IEA
- VPS41 (VPS41 subunit of HOPS complex): colocalizes with, IEA

Genes annotated directly: part of, IEA (5):
AP3B1, AP3B2, AP3S1, AP3S2, F1N380

Identifier: GO:0030123
Parent terms: is a AP-type membrane coat adaptor complex
